Set: hsa-miR-500a-3p
Species: Homo sapiens
Database: Harmonizome dataset MiRTarBase microRNA Targets
Link: http://mirtarbase.mbc.nctu.edu.tw/php/detail.php?mirtid=MIRT041146
Set type: microRNA
Association: target gene-microRNA associations from low-throughput or high-throughput microRNA targeting studies
Measurement: association by data aggregation

Genes (14):
SOAT1, PAK2, TRIM49C, CHMP2A, FDXR, CCDC47, LAMB1, RTF2, KLHL15, FADS2, ANKRD27, DENND4B, COMMD4, RAN
